Set: Morphine-3-glucuronide
Species: Homo sapiens
Database: Harmonizome dataset HMDB Metabolites of Enzymes
Description: A morphinane alkaloid that has formula C23H27NO9. (Chemical Entities of Biological Interest Ontology, CHEBI_80631)
Link: http://www.hmdb.ca/metabolites/HMDB41936
Set type: metabolite
Association: protein-metabolite associations by manual literature curation
Measurement: association by literature curation

Genes (18):
UGT1A6, UGT1A3, UGT1A9, UGT2B15, UGT1A10, UGT2B7, UGT1A7, UGT2B4, UGT2B28, UGT1A5, UGT2B11, UGT1A1, UGT1A8, UGT2B10, UGT1A4, UGT2A3, UGT2B17, UGT2A1
